# protein acetylation (GO:0006473)

Organism: Caenorhabditis elegans
Source: WormEnrichr library Coexpression Predicted GO Biological Process 2018
Set type: genes predicted for the term from their co-expression with genes already linked to it

Genes (174):
acl-3 acr-12 acr-14 acr-15 acr-2 acr-9 acy-2 aos-1 ari-1.4 B0041.5 C07H6.2 C17G10.1 C47E12.2 cal-4 cal-8 calf-1 capa-1 ccnk-1 cdka-1 cha-1 cka-2 cmk-1 coq-5 cpna-5 cup-4
cyp-31A2 daf-37 daf-41 dhhc-11 dhhc-3 dop-3 dro-1 dyf-3 E02A10.3 exos-3 F09G8.5 F43C9.2 F52C12.2 F52C6.3 F55C10.5 flp-1 flp-12 flp-8 flp-9 gar-2 gbb-2 gcy-18 gcy-32 gfat-2 glc-3
glna-3 glr-1 glr-5 gly-20 gpa-14 him-3 hop-1 ife-3 ift-139 ifta-1 ima-1 ima-2 impt-1 ins-18 ins-3 ins-6 irg-2 irk-1 iscu-1 K04C1.5 kca-1 kvs-1 lgc-10 lgc-12 lgc-24
lgc-26 lgc-36 lgc-38 lgc-4 lgc-41 lgc-57 lgc-58 lim-4 lite-1 madd-4 mcp-1 mec-1 mec-10 mec-12 mec-18 mec-3 mec-7 mec-9 metl-1 mps-1 mrpl-51 mrps-15 mtrf-1L mtss-1 mutd-1
natb-1 ncs-1 nlp-1 nlp-14 nlp-7 nmr-1 nol-16 nos-1 nphp-4 npr-16 npr-18 npr-27 nud-1 ocrl-1 odr-2 odr-4 orc-1 pas-4 pnc-1 prp-18 puf-3 puf-5 puf-8 R74.7 rab-19
rab-37 rbf-1 rgs-3 rpl-11.1 rpl-22 rps-19 sad-1 sbt-1 scrm-2 scrm-3 ser-2 ser-7 snet-1 snn-1 snpc-1.2 snt-4 snt-7 sol-1 spr-2 sqv-1 sqv-2 sqv-4 sqv-8 sra-12 srd-28
swah-1 szy-4 tag-180 tbc-18 tbc-8 tig-2 tin-13 twk-10 twk-17 twk-3 twk-43 tyra-2 tyra-3 ubh-1 unc-25 unc-4 unc-86 usip-1 usp28 vps-26 vps-51 xpa-1 ZK470.1 ZK512.4
